# miRNA expression variant WBPhenotype:0001779

Organism: Caenorhabditis elegans
Source: WormEnrichr library RNAi Phenotypes WormBase 2018
Set type: genes associated with a phenotype

Genes (24):
flh-2 ncbp-2 zim-1 alg-1 drsh-1 zim-3 rack-1 rbm-28 spe-48 alg-2 tiar-2 T08B2.4 xrn-1 imph-1 lin-28 xrn-2 F53H4.6 eif-6 dcr-1 pash-1 vbh-1 pup-2 flh-1 R07H5.11
